Compound: pyrazole
Species: Homo sapiens
Database: DSigDB
Evidence: text mining of abstracts

Genes named with it (22):
- AKR1B1 (aldo-keto reductase family 1 member B): PMID 21339386, 22391033, 23583739, 21919919, 23352969, 23453202
- ALOX5 (arachidonate 5-lipoxygenase): PMID 22697185, 22697185, 24920381, 24920381, 21607648, 21607648
- ATP6AP1 (ATPase H+ transporting accessory protein 1): PMID 22407898, 21544037, 24704197, 22818041, 22076762
- ATP8A2 (ATPase phospholipid transporting 8A2): PMID 22819505, 20410214, 20550176, 24704197, 21943104, 22984537
- AURKB (aurora kinase B): PMID 21054387, 24192822, 24161702, 22957725, 19850035, 19850035
- BCL2 (BCL2 apoptosis regulator): PMID 22608393, 23410041, 19918950, 22941304, 23900721, 23568979
- CASP3 (caspase 3): PMID 22941304, 21812268, 20550176, 23900721, 20160663, 22052013
- CNR1 (cannabinoid receptor 1): PMID 23357307, 24922543, 20423086, 23297801, 21741835, 24747288
- COX8C (cytochrome c oxidase subunit 8C): PMID 22278975, 20692174, 20709632, 23357629, 21140097
- CXCR1 (C-X-C motif chemokine receptor 1): PMID 22969573, 22590043, 22589957, 23683051, 21836998, 21951155
- CYP2C8 (cytochrome P450 family 2 subfamily C member 8): PMID 21966980, 22490042, 23867551, 23867551, 23867551, 23707663
- EREG (epiregulin): PMID 21420409, 19694624, 23063870, 23063870, 21847390, 23256266
- ESR1 (estrogen receptor 1): PMID 21826369, 24300204, 20816967, 21285321, 22327340, 21717270
- ESR2 (estrogen receptor 2): PMID 21847390, 23256266, 23256266, 20348154, 20400328
- IL4 (interleukin 4): PMID 23919244, 23219949, 23401288, 21558014, 24943733, 24943733
- PPT1 (palmitoyl-protein thioesterase 1): PMID 21717270, 24303535, 24128867, 20348154, 22565216, 20400328
- PTGS1 (prostaglandin-endoperoxide synthase 1): PMID 23777557, 24332492, 23290048, 22278975, 22516672, 20692174
- SLC25A20 (solute carrier family 25 member 20): PMID 22299586, 21285321, 24363726, 23436706, 20828630
- SLC52A2 (solute carrier family 52 member 2): PMID 24035097, 22503250, 24704613, 22695126, 22819505, 23518277
- TNF (tumor necrosis factor): PMID 21841251, 20709632, 20638287, 21558014, 21748763, 22052013
- TP53 (tumor protein p53): PMID 24428757, 22381900, 20605095, 20605095, 20605095, 22467351
- TRPC3 (transient receptor potential cation channel subfamily C member 3): PMID 20190514, 22862290, 20410214, 21607648, 22308955
